# fumarate hydratase activity

Organism: Bos taurus
Source: Gene Ontology annotations
Aspect: molecular function
Evidence codes: IEA electronic annotation

Catalysis of the reaction: (S)-malate = fumarate + H2O.

Genes annotated directly (1):
- FH (fumarate hydratase): enables, IEA

Identifier: GO:0004333
Parent terms: is a hydro-lyase activity
